Organism: Homo sapiens
Source: Human Reference Atlas ASCT+B tables
Organ: spinal cord
References: https://doi.org/10.1016/j.neuron.2023.01.007

Gene markers (3):
GAS1RR, ASAH2, ZFHX3

Cell type: Ventral Inhibitory Neuron 3, spinal cord
Located in: lumbar spinal cord ventral horn
